# ZNF276 (zinc finger protein 276)

Organism: Homo sapiens
Source: ChEA3 tissue library, lung
Content: genes co-expressed with the factor in samples of this tissue

Co-expressed genes (300):
ARHGEF1, ARHGAP45, NLRC5, MYO1F, TMC8, ARHGAP4, AKNA, CYTH4, ARHGAP9, NLRC3, PLCB2, ARHGAP30, CCDC88B, ZAP70, PSTPIP1, ITGAL, ACAP1, RGL4, TRAF3IP3, TBC1D10C, TAGAP, LCP2, PHYKPL, PARVG, SYTL1,
KCNAB2, C5orf58, FCHSD1, TMC6, PIK3R5, NLRP1, LIMD2, SPATA13, STK10, RNF166, BTN3A1, DOCK8, PREX1, IKZF1, ATXN7, KIF21B, NBEAL2, RNF149, SUN2, INPP5D, CTB-133G6.1, GMIP, BCL11B, WAS, IL18RAP,
PILRB, RASAL3, CORO1A, HCLS1, PTPRC, ZFYVE28, FGD3, PTK2B, PARP8, EVL, DEF6, RGS14, CLK1, DENND1C, IL10RA, AC013264.1, CYTH1, ATG16L2, PDE7A, DOCK2, GBP5, RASA2, SSH2, AP1G2, GAB3,
INPP4A, ANKRD44, STAT4, PRKD2, ICAM3, JMJD7-PLA2G4B, FMNL1, EMB, IKZF3, GAK, GZMM, TNFRSF14, RBL2, PARP10, MOB3A, ARHGAP27, RIPK3, ZNF831, EML3, STX16-NPEPL1, ITGA4, RP11-206L10.2, RALGDS, APBB1IP, AGAP2,
GVINP1, TUBGCP6, SCML4, MAP4K1, CD48, ARAP2, CLEC2D, PIK3CD, SHFL, APBB3, SEPTIN1, PATL2, TCIRG1, SLC9A8, RP11-1094M14.8, ARRDC5, SAMSN1, NPIPB3, ADGRE5, STK17B, SFMBT2, DGLUCY, RNF125, KLRK1, CD37,
SLA, EPC1, CXorf65, CCR5, CASP8, LRCH4, FCRL6, ADCY7, AOAH, PARP12, CHKB, HCG4P11, ZNF266, TTC13, SASH3, ARRB2, JAK3, ARHGAP25, ARHGEF6, SLAMF7, VAV1, PTPN22, SELL, HEXD, BTN3A3,
CD8A, RCSD1, PTPRCAP, PLEKHM1P1, LCP1, PDE4B, RP11-686D22.10, TYK2, SMCHD1, SFSWAP, FAM78A, FNBP4, SP140, RP11-231C14.4, MYO1G, KLRC4-KLRK1, GIMAP1-GIMAP5, ZNF335, ITGB2, EZH1, RESF1, CORO7, SAP25, TBCD, IL16,
GPR174, TCF25, TRANK1, CD8B, PLA2G6, BCL6, IL7R, EVI2B, CXCR4, FCMR, CDK11A, SAMD3, TAF1C, CD2, CD3E, IRF1, TTC31, LSP1, TMEM229B, PPM1M, KLF2, ARHGAP15, TRAF5, VNN2, SPN,
IRF3, IVNS1ABP, MMP25, GIMAP1, CELF2, CCDC88C, ERCC5, IFITM1, LIME1, MCOLN2, CNOT6L, PPP2R5C, MAN2C1, CYFIP2, GZMH, ITK, CCL4, PTPN7, TRABD, GPR65, LCK, RP11-693N9.2, SLAMF6, KLHDC4, MSL3,
C16orf54, GPRIN3, PHF11, RASSF5, ADGRG5, SIT1, CD3D, APOBEC3G, RAC2, CHKB-CPT1B, NKTR, CTD-2207O23.3, CDK10, KLRG1, TRBC2, RASSF1, GSDMD, ADAM8, TNFAIP3, ULK3, NKG7, SH2D3C, GIMAP4, DIP2A, ITGB7,
NPIPB5, INTS6L, GIMAP5, CNTRL, DMTF1, TTLL3, ABI3, FCRL3, CXCR1, OSM, JAML, TRAC, PTPRE, GRIPAP1, AP000347.2, TRERF1, CD3G, PDE3B, GOLGA8B, PTPN4, GNG2, TMEM71, DOCK11, SH3BP2, SLFN12L,
HCST, P2RY8, LPAR2, LY75, CSF3R, GZMK, PVRIG, GPR68, SNX20, BTN3A2, WNT1, RP11-114M5.1, CBLB, ITSN2, PGGHG, PYHIN1, HERPUD2, MATK, ATG2A, LYST, CERKL, RSRP1, PTPN6, SH2D1A, LAX1
